Organism: Homo sapiens
Source: miEAA, GO Annotations mature

microRNAs (1):
hsa-miR-198

microRNA set: positive regulation of extrinsic apoptotic signaling pathway in absence of ligand (GO:2001241)
